Organism: Homo sapiens
Source: CellMarker 2.0
Tissue: Lung
Condition: Non-small Cell Lung Cancer

Marker genes (2):
- ZNF683 (zinc finger protein 683): experiment (PMID 33123174)
- GZMK (granzyme K): experiment (PMID 33123174)

Cell type: Pre-exhausted CD8+ T cell, Lung, Non-small Cell Lung Cancer
Papers: Helpless Priming Sends CD8+ T Cells on the Road to Exhaustion. Frontiers in immunology 2020 (PMID 33123174)
